Organism: Homo sapiens
Source: miEAA, miRWalk GO mature

microRNAs (1):
hsa-miR-124-3p

microRNA set: GO0051552 flavone metabolic process
